# mRNA cap binding complex binding

Organism: Bos taurus
Source: Gene Ontology annotations
Aspect: molecular function
Evidence codes: IEA electronic annotation

Binding to a mRNA cap binding complex.

Genes annotated directly: enables, IEA (4):
PIWIL1, SRRT, PHAX, ZC3H18

Identifier: GO:0140262
Parent terms: is a protein-containing complex binding
